XKR8 (Homo sapiens): relations recorded in MSigDB transcription factor motif sets

XKR8 has its expression controlled by ELF2; RELA; SP1.